# pronuclear breakdown defective early emb

Organism: Caenorhabditis elegans
Source: WormBase phenotype annotations

Pronuclear breakdown is atypical in the inviable embryo.

Genes whose perturbation gives this phenotype (1):
- tac-1 (Transforming acid coiled-coil-containing protein 1): (RNAi) WBPaper00006060

Further genes annotated to more specific terms (7):
rsa-1, cyk-4, mbk-2, tbb-2, zyg-9, dli-1, ptr-2

Identifier: WBPhenotype:0001157
Parent terms: is a pronucleus centrosomes defective early emb
Child terms with annotated genes: pronuclear breakdown asynchronous early emb (7)
